autocrine signaling
Rattus norvegicus, Gene Ontology annotations

Signaling between cells of the same type. The signal produced by the signaling cell binds to a receptor on, and affects a cell of the same type.

Identifier: GO:0035425
Synonyms: autocrine signalling
Parent terms: is a cell-cell signaling
Aspect: biological process
Evidence codes: IBA biological aspect of ancestor; IGI genetic interaction; ISO sequence orthology

Genes annotated directly (4):
- Cx3cl1 (C-X3-C motif chemokine ligand 1): involved in, IGI with Cx3cr1 (occurs in aortic smooth muscle cell; part of cellular response to tumor necrosis factor) PMID:12729461
- S100a8 (S100 calcium binding protein A8): involved in, IGI with Cd68 (occurs in macrophage) PMID:27312849
- Cx3cr1 (C-X3-C motif chemokine receptor 1): involved in, IGI with Cx3cl1 (occurs in aortic smooth muscle cell; part of cellular response to tumor necrosis factor; part of cell-cell adhesion) PMID:12729461
- S100a9 (S100 calcium binding protein A9): involved in, IGI with Cd68 (occurs in macrophage) PMID:27312849; IBA

Genes annotated directly: involved in, ISO (4):
Il6, Il6r, Il6st, Fzd1
